Transcription factor: NR5A1 (nuclear receptor subfamily 5 group A member 1)
Species: Homo sapiens
Database: ChEA3 tissue library, hematopoietic
Content: genes co-expressed with the factor in samples of this tissue

Co-expressed genes (300):
RP11-77P16.3, RP11-934B9.3, GPR150, CTNS, CNNM4, TMEM150A, MARCHF2, KPNA7, ABCC6P2, OR56A5, MPND, AP004289.2, CYLC1, CTD-2008O4.1, BRINP3, CSN1S1, RRM2P2, NR0B1, OR8U8, NECAP1, CTC-457E21.10, RP11-386G11.11, STPG3, MTND4P11, CHCHD2P5,
RP11-498E11.2, RP11-28O3.1, TRBV21OR9-2, SLC6A13, AC010731.4, OR10G2, CTB-186H2.2, FTHL18P, APOL5, USP9YP30, RP11-536C10.2, RP11-336A10.7, OR6C70, RP3-437C15.2, COX6CP5, FTH1P27, UGT1A5, ASCL3, AC073052.1, TMEM97P1, UBALD1, TUBB8P5, NBPF22P, VN1R92P, TOMM22P1,
PRAMEF10, RP11-359H3.4, SPANXN3, USP9YP27, IGHVIII-67-2, CPXCR1, CYCSP8, LONRF2P2, OR10J7P, RP11-93K22.7, RP11-272G22.1, PGAM1P9, CT476828.1, CT476828.10, CT476828.12, CT476828.13, CT476828.14, CT476828.16, CT476828.17, CT476828.18, CT476828.19, CT476828.2, CT476828.23, CT476828.24, CT476828.25,
CT476828.3, CT476828.4, CT476828.6, CT476828.9, AC006133.7, CTD-2535P7.1, RP11-368J21.3, OR4C1P, CST11, RP11-481N16.1, RP1-66C13.4, OR2M7, SLC20A1P1, CTD-2266L18.1, ABCG8, FSHB, RAB28P3, TAS2R2, ZBTB45, RP11-56P9.8, H2AB3, DPP3P1, EEIG2, MTCO2P25, SOX3,
LMAN1L, RPL23AP40, ARHGAP36, DUX4L8, RP11-7G12.2, EEF1A1P40, VN1R34P, KRT8P38, OR56B3P, SIGLEC18P, LL22NC03-102D1.16, FOXC1, AQP12A, PNLIP, MTHFR, MTND4P31, BRD7P6, RP11-118M12.1, TMEM202, CA15P2, SSU72L4, RP11-795A2.3, NDUFB1P2, OR4D10, LALBA,
KAAG1, ACTR5, RP11-305A4.5, RP3-419C19.2, RP11-453E17.3, RP13-26D14.2, IMPDH1P6, ADAM3B, OR11K2P, C9orf57, IGHVII-43-1D, KARS1P2, FAM166AP9, MBD3L4, RP11-328J14.2, GPR78, RP11-731C17.1, LGALS13, RP11-160N1.11, TRBV25OR9-2, CDC42SE1, HSPD1P3, RP13-461N9.2, ETV3, AXIN1,
C11orf16, SLC9B1P3, TUBBP8, HLA-P, SLC22A7, OTOA, DUX4L20, DUX4L22, DUX4L23, DUX4L24, RP11-852E15.1, ZNF883, OR1F2P, RP11-81M19.3, DUX4L25, YPEL5P1, HTR1A, CT83, RP11-275N1.3, CH507-236L23.5, CLUHP5, HNRNPCP9, COX5BP2, PGAM1P4, RP11-489C13.1,
RP11-64D22.5, NXPE2, THUMPD1P1, CYB5AP5, AL121657.4, RIN3, KRT74, TRBV6-9, DBX2, RP11-715J22.1, TMEM204, PHB1P11, C2CD4D, GS1-259H13.7, RP1-8B22.2, NIP7P2, OR4G2P, TTC4P1, NIPA2P1, TMED2, RP11-846F4.11, OSTN, GRIK5, IL34, YBX1P5,
ITIH6, RP11-30M20.1, MTCYBP31, IL36A, ZNF627, SBK2, PTCHD3, TEKTL1, OACYLP, RAC1P1, SLC34A1, SPNS2, AQP12B, OTOP1, RP11-62L10.1, OR52E2, IL36G, KRT18P45, GAPDHP26, MOV10L1, CTD-2014N11.3, MBD3L3, RP1-164L12.1, DPP3P2, HNRNPDLP4,
CTC-281F24.5, RP13-539F13.2, PPATP2, ACTR3BP2, UQCRC2P1, MTND1P14, RP11-694I15.7, PLK5, RP11-809H16.3, TBX10, SPDYE20P, GMPSP1, ENTR1P1, ORAI2, HM190170.1, PGAM4P1, TRIM51DP, ZNF736P11Y, CH507-9B2.9, OR4U1P, RPS5P7, RP11-361A23.3, RP11-231C18.3, FIGN, H1-0,
GIPC3, IFNA7, OR1L6, OR10H3, CLEC9A, RP11-707M1.7, CICP11, ZNF776, AC007742.3, ELOCP26, CTD-2312P21.1, CYP2C18, CACYBPP1, CDC37, AC098817.5, COX7CP1, SLC25A15P5, FAM86MP, SLC34A3, RP11-739N20.3, MTND5P18, AC092578.1, ISOC2, RP11-360A9.3, VMP1,
HPS1, CERS1, PBX2, RP11-404F10.6, SYNGAP1, RP11-572M11.2, TRIM64DP, RP11-62H7.3, OR56B4, HDGFL1, VWC2L, SDR9C7, TAB1, TMED1, RP11-294C11.3, SPTLC1P3, NBPF11, RPS2P25, RP11-435I10.5, NTNG2, ZNF596, USH1C, MUL1, NF1P12, RP11-109L13.5
